Organism: Mus musculus
Source: Alliance of Genome Resources disease annotations
Evidence codes: IEA electronic annotation

Associated genes (1):
- Pgbd5 (piggyBac transposable element derived 5): implicated via orthology, IEA based on PGBD5 (Hsa)

Disease: neurodevelopmental disorder with seizures, hypotonia, and variable spasticity
An autosomal recessive intellectual developmental disorder characterized by global developmental delay with limited or no speech, intellectual disability, ataxia-dystonia, and epilepsy that has material basis in homozygous mutation in the PGBD5 gene on chromosome 1q42.
Identifier: DOID:0070696
Synonyms: NEDSHS
Parent terms: is a autosomal recessive intellectual developmental disorder; is a epilepsy; is a Muscle Hypotonia; is a Muscle Spasticity
